CXCL11
Homo sapiens, Harmonizome dataset DGIdb Drug Targets 2026

chemokine (C-X-C motif) ligand 11. Chemokines are a group of small (approximately 8 to 14 kD), mostly basic, structurally related molecules that regulate cell trafficking of various types of leukocytes through interactions with a subset of 7-transmembrane, G protein-coupled receptors. Chemokines also play fundamental roles in the development, homeostasis, and function of the immune system, and they have effects on cells of the central nervous system as well as on endothelial cells involved in angiogenesis or angiostasis. Chemokines are divided into 2 major subfamilies, CXC and CC. This antimicrobial gene is a CXC member of the chemokine superfamily. Its encoded protein induces a chemotactic response in activated T-cells and is the dominant ligand for CXC receptor-3. The gene encoding this protein contains 4 exons and at least three polyadenylation signals which might reflect cell-specific regulation of expression. IFN-gamma is a potent inducer of transcription of this gene. Two transcript variants encoding different isoforms have been found for this gene. [provided by RefSeq, Oct 2014] (NCBI Entrez Gene Database, 6373)

Link: https://dgidb.org/results?searchType=drug&searchTerms=CXCL11
Set type: drug
Association: protein-drug associations by data aggregation and curation
Measurement: association by data aggregation

Genes (3):
- ACKR3 (atypical chemokine receptor 3)
- CXCR3 (C-X-C motif chemokine receptor 3)
- CCR3 (C-C motif chemokine receptor 3)
